Relations of Homo sapiens ADAMTS8 in curated interaction databases, through Pathway Commons

ADAMTS8 interacts with DCAF6 (BioGRID) [PMID 37689310]; DSCR9 (IntAct) [PMID 35914814].